Regulator: Nr4a2 (nuclear receptor subfamily 4, group A, member 2)
Species: Mus musculus
Database: RegNetwork

Targets (38):
- Cdkn1c (cyclin dependent kinase inhibitor 1C)
- Creb1 (cAMP responsive element binding protein 1)
- Esr2 (estrogen receptor 2 (beta))
- Esrrb (estrogen related receptor, beta)
- Esrrg (estrogen-related receptor gamma)
- Foxn4 (forkhead box N4)
- Hnf4a (hepatic nuclear factor 4, alpha)
- Med1 (mediator complex subunit 1)
- Mmp13 (matrix metallopeptidase 13)
- Nos2 (nitric oxide synthase 2, inducible)
- Nr0b1 (nuclear receptor subfamily 0, group B, member 1)
- Nr0b2 (nuclear receptor subfamily 0, group B, member 2)
- Nr1d1 (nuclear receptor subfamily 1, group D, member 1)
- Nr1d2 (nuclear receptor subfamily 1, group D, member 2)
- Nr1h3 (nuclear receptor subfamily 1, group H, member 3)
- Nr1h4 (nuclear receptor subfamily 1, group H, member 4)
- Nr1i2 (nuclear receptor subfamily 1, group I, member 2)
- Nr1i3 (nuclear receptor subfamily 1, group I, member 3)
- Nr2c2ap (nuclear receptor 2C2-associated protein)
- Nr2e1 (nuclear receptor subfamily 2, group E, member 1)
- Nr2f6 (nuclear receptor subfamily 2, group F, member 6)
- Nr4a1 (nuclear receptor subfamily 4, group A, member 1)
- Nr5a1 (nuclear receptor subfamily 5, group A, member 1)
- Nr5a2 (nuclear receptor subfamily 5, group A, member 2)
- Nrbf2 (nuclear receptor binding factor 2)
- Ppard (peroxisome proliferator activator receptor delta)
- Pparg (peroxisome proliferator activated receptor gamma)
- Rarg (retinoic acid receptor, gamma)
- Rcor1 (REST corepressor 1)
- Rela (Rela proto-oncogene, NFKB subunit)
- Rorc (RAR-related orphan receptor gamma)
- Runx1 (runt related transcription factor 1)
- Rxra (retinoid X receptor alpha)
- Rxrb (retinoid X receptor beta)
- Spp1 (secreted phosphoprotein 1)
- Thrb (thyroid hormone receptor beta)
- Tnf (tumor necrosis factor)
- Vdr (vitamin D (1,25-dihydroxyvitamin D3) receptor)
